Organism: Schizosaccharomyces pombe
Source: PomBase single-locus phenotype annotations

Genes whose perturbation gives this phenotype (1):
- pps1 (CDP-diacylglycerol-serine O-phosphatidyltransferase Pps1): pps1delta (deletion, Chromatography) PMID:17905925

Phenotype: phosphatidylserine absent from cell
A cell phenotype observed in the vegetative growth phase of the life cycle in which the amount of phosphatidylserine measured in a cell is too low to detect.
Identifier: FYPO:0001284
Synonyms: phosphatidyl-L-serine absent from cell; phosphatidylserine absent from cell during vegetative growth; PS absent from cell
Parent terms: is a substance absent from cell during vegetative growth; is a decreased phospholipid level
